Kinase: SBK2 (SH3 domain binding kinase family member 2)
Species: Homo sapiens
Database: KEA3, prePPI library
Content: binding partners predicted by PrePPI

Interacting proteins (149):
- ABL2 (ABL proto-oncogene 2, non-receptor tyrosine kinase)
- AKT1 (AKT serine/threonine kinase 1)
- ANKRD34A (ankyrin repeat domain 34A)
- AURKA (aurora kinase A)
- BMX (BMX non-receptor tyrosine kinase)
- BRSK1 (BR serine/threonine kinase 1)
- CAMK1 (calcium/calmodulin dependent protein kinase I)
- CAMK2A (calcium/calmodulin dependent protein kinase II alpha)
- CAMK2B (calcium/calmodulin dependent protein kinase II beta)
- CAMKK1 (calcium/calmodulin dependent protein kinase kinase 1)
- CAMKK2 (calcium/calmodulin dependent protein kinase kinase 2)
- CAMKV (CaM kinase like vesicle associated)
- CCNB1 (cyclin B1)
- CCND1 (cyclin D1)
- CCND3 (cyclin D3)
- CDK1 (cyclin dependent kinase 1)
- CDK13 (cyclin dependent kinase 13)
- CDK18 (cyclin dependent kinase 18)
- CDK2 (cyclin dependent kinase 2)
- CDK4 (cyclin dependent kinase 4)
- CDK9 (cyclin dependent kinase 9)
- CDKN2A (cyclin dependent kinase inhibitor 2A)
- CHUK (component of inhibitor of nuclear factor kappa B kinase complex)
- CIT (citron rho-interacting serine/threonine kinase)
- CSNK1A1 (casein kinase 1 alpha 1)
- CSNK1E (casein kinase 1 epsilon)
- CSNK2A1 (casein kinase 2 alpha 1)
- DAPK1 (death associated protein kinase 1)
- DAPK2 (death associated protein kinase 2)
- DAPK3 (death associated protein kinase 3)
- DCLK1 (doublecortin like kinase 1)
- DYRK1B (dual specificity tyrosine phosphorylation regulated kinase 1B)
- EGFR (epidermal growth factor receptor)
- EPHA10 (EPH receptor A10)
- ERN2 (endoplasmic reticulum to nucleus signaling 2)
- FES (FES proto-oncogene, tyrosine kinase)
- GRK1 (G protein-coupled receptor kinase 1)
- GRK2 (G protein-coupled receptor kinase 2)
- GRK5 (G protein-coupled receptor kinase 5)
- GRK7 (G protein-coupled receptor kinase 7)
- GSK3A (glycogen synthase kinase 3 alpha)
- GSK3B (glycogen synthase kinase 3 beta)
- HIPK4 (homeodomain interacting protein kinase 4)
- IKBKB (inhibitor of nuclear factor kappa B kinase subunit beta)
- ILK (integrin linked kinase)
- IRAK1 (interleukin 1 receptor associated kinase 1)
- JAK2 (Janus kinase 2)
- JAK3 (Janus kinase 3)
- KALRN (kalirin RhoGEF kinase)
- KSR1 (kinase suppressor of ras 1)
- KSR2 (kinase suppressor of ras 2)
- LATS2 (large tumor suppressor kinase 2)
- LIMK1 (LIM domain kinase 1)
- LMTK1 (lemur tail kinase 1)
- LRRK1 (leucine rich repeat kinase 1)
- LTK (leukocyte receptor tyrosine kinase)
- MAP2K3 (mitogen-activated protein kinase kinase 3)
- MAP2K7 (mitogen-activated protein kinase kinase 7)
- MAP3K10 (mitogen-activated protein kinase kinase kinase 10)
- MAP3K11 (mitogen-activated protein kinase kinase kinase 11)
- MAP3K14 (mitogen-activated protein kinase kinase kinase 14)
- MAP3K20 (mitogen-activated protein kinase kinase kinase 20)
- MAP3K21 (mitogen-activated protein kinase kinase kinase 21)
- MAP3K3 (mitogen-activated protein kinase kinase kinase 3)
- MAP3K4 (mitogen-activated protein kinase kinase kinase 4)
- MAP3K5 (mitogen-activated protein kinase kinase kinase 5)
- MAP3K7 (mitogen-activated protein kinase kinase kinase 7)
- MAP3K8 (mitogen-activated protein kinase kinase kinase 8)
- MAP4K1 (mitogen-activated protein kinase kinase kinase kinase 1)
- MAP4K3 (mitogen-activated protein kinase kinase kinase kinase 3)
- MAPK11 (mitogen-activated protein kinase 11)
- MAPK12 (mitogen-activated protein kinase 12)
- MAPK15 (mitogen-activated protein kinase 15)
- MAPK4 (mitogen-activated protein kinase 4)
- MAPK6 (mitogen-activated protein kinase 6)
- MAPKAPK2 (MAPK activated protein kinase 2)
- MAPKAPK5 (MAPK activated protein kinase 5)
- MAST1 (microtubule associated serine/threonine kinase 1)
- MAST3 (microtubule associated serine/threonine kinase 3)
- MATK (megakaryocyte-associated tyrosine kinase)
- MKNK1 (MAPK interacting serine/threonine kinase 1)
- MKNK2 (MAPK interacting serine/threonine kinase 2)
- MYLK2 (myosin light chain kinase 2)
- MYO3B (myosin IIIB)
- NEK6 (NIMA related kinase 6)
- NEK8 (NIMA related kinase 8)
- NEK9 (NIMA related kinase 9)
- NKD2 (NKD inhibitor of Wnt signaling pathway 2)
- NLK (nemo like kinase)
- NOTCH1 (notch receptor 1)
- PAK1 (p21 (RAC1) activated kinase 1)
- PAK4 (p21 (RAC1) activated kinase 4)
- PDPK1 (3-phosphoinositide dependent protein kinase 1)
- PFAS (phosphoribosylformylglycinamidine synthase)
- PHKG1 (phosphorylase kinase catalytic subunit gamma 1)
- PHKG2 (phosphorylase kinase catalytic subunit gamma 2)
- PIM1 (Pim-1 proto-oncogene, serine/threonine kinase)
- PKN1 (protein kinase N1)
- PLK1 (polo like kinase 1)
- PLK2 (polo like kinase 2)
- PLK3 (polo like kinase 3)
- PLK5 (polo like kinase 5 (inactive))
- PLS3 (plastin 3)
- PNCK (pregnancy up-regulated nonubiquitous CaM kinase)
- PRAG1 (PEAK1 related, kinase-activating pseudokinase 1)
- PRKAA1 (protein kinase AMP-activated catalytic subunit alpha 1)
- PRKACA (protein kinase cAMP-activated catalytic subunit alpha)
- PRKACB (protein kinase cAMP-activated catalytic subunit beta)
- PRKACG (protein kinase cAMP-activated catalytic subunit gamma)
- PRKAR1B (protein kinase cAMP-dependent type I regulatory subunit beta)
- PRKAR2A (protein kinase cAMP-dependent type II regulatory subunit alpha)
- PRKAR2B (protein kinase cAMP-dependent type II regulatory subunit beta)
- PRKCA (protein kinase C alpha)
- PRKCB (protein kinase C beta)
- PRKCD (protein kinase C delta)
- PRKCE (protein kinase C epsilon)
- PRKCG (protein kinase C gamma)
- PRKCQ (protein kinase C theta)
- PRKCZ (protein kinase C zeta)
- PRKD1 (protein kinase D1)
- PSKH1 (protein serine kinase H1)
- PTK6 (protein tyrosine kinase 6)
- RPS6KA1 (ribosomal protein S6 kinase A1)
- RPS6KA4 (ribosomal protein S6 kinase A4)
- RPS6KB1 (ribosomal protein S6 kinase B1)
- RPS6KL1 (ribosomal protein S6 kinase like 1)
- SGK2 (serum/glucocorticoid regulated kinase 2)
- SGK3 (serum/glucocorticoid regulated kinase family member 3)
- SIK1 (salt inducible kinase 1)
- SIK3 (SIK family kinase 3)
- SPEG (striated muscle enriched protein kinase)
- SRC (SRC proto-oncogene, non-receptor tyrosine kinase)
- STAT1 (signal transducer and activator of transcription 1)
- STK11 (serine/threonine kinase 11)
- STK25 (serine/threonine kinase 25)
- STK3 (serine/threonine kinase 3)
- STK32B (serine/threonine kinase 32B)
- STK32C (serine/threonine kinase 32C)
- STK4 (serine/threonine kinase 4)
- TBCK (TBC1 domain containing kinase)
- TNK2 (tyrosine kinase non receptor 2)
- TRIB3 (tribbles pseudokinase 3)
- TRIM28 (tripartite motif containing 28)
- TSSK2 (testis specific serine kinase 2)
- TTBK1 (tau tubulin kinase 1)
- ULK1 (unc-51 like autophagy activating kinase 1)
- USH1G (USH1 protein network component sans)
- WNK3 (WNK lysine deficient protein kinase 3)
- YWHAE (tyrosine 3-monooxygenase/tryptophan 5-monooxygenase activation protein epsilon)
